Kinase: TSSK3 (testis specific serine kinase 3)
Species: Homo sapiens
Database: KEA3, mentha library
Content: binding partners from mentha

Interacting proteins (65):
- REL (REL proto-oncogene, NF-kB subunit)
- TRIP6 (thyroid hormone receptor interactor 6)
- LZTS2 (leucine zipper tumor suppressor 2)
- SPMIP6 (sperm microtubule inner protein 6)
- GP2 (glycoprotein 2)
- TLE5 (TLE family member 5, transcriptional modulator)
- LHX3 (LIM homeobox 3)
- IKZF3 (IKAROS family zinc finger 3)
- EFHC2 (EF-hand domain containing 2)
- SHISA6 (shisa family member 6)
- LNX1 (ligand of numb-protein X 1)
- NFKBID (NFKB inhibitor delta)
- KRT75 (keratin 75)
- DRG2 (developmentally regulated GTP binding protein 2)
- VGLL1 (vestigial like family member 1)
- STAT5B (signal transducer and activator of transcription 5B)
- TCF4 (transcription factor 4)
- DDIT4L (DNA damage inducible transcript 4 like)
- NME4 (NME/NM23 nucleoside diphosphate kinase 4)
- RBBP4 (RB binding protein 4, chromatin remodeling factor)
- MRPL28 (mitochondrial ribosomal protein L28)
- FUT9 (fucosyltransferase 9)
- PPP1R16A (protein phosphatase 1 regulatory subunit 16A)
- TRIM54 (tripartite motif containing 54)
- TRIM50 (tripartite motif containing 50)
- EYA2 (EYA transcriptional coactivator and phosphatase 2)
- CENPN (centromere protein N)
- GOLGA2 (golgin A2)
- USP54 (ubiquitin specific peptidase 54)
- MSX2 (msh homeobox 2)
- RIN3 (Ras and Rab interactor 3)
- COXFA4L3 (cytochrome c oxidase associated subunit FA4L3)
- HSP90AB1 (heat shock protein 90 alpha family class B member 1)
- SYNGAP1 (synaptic Ras GTPase activating protein 1)
- MYOG (myogenin)
- VPS52 (VPS52 subunit of GARP complex)
- KRTAP13-2 (keratin associated protein 13-2)
- LMO2 (LIM domain only 2)
- RBCK1 (RANBP2-type and C3HC4-type zinc finger containing 1)
- ZBTB25 (zinc finger and BTB domain containing 25)
- PLEKHG4 (pleckstrin homology and RhoGEF domain containing G4)
- ADAMTSL4 (ADAMTS like 4)
- OIP5 (Opa interacting protein 5)
- PBX4 (PBX homeobox 4)
- UROD (uroporphyrinogen decarboxylase)
- ZMYND12 (zinc finger MYND-type containing 12)
- TEPSIN (TEPSIN adaptor related protein complex 4 accessory protein)
- LBX1 (ladybird homeobox 1)
- TGM7 (transglutaminase 7)
- HSP90AA1 (heat shock protein 90 alpha family class A member 1)
- ARID5A (AT-rich interaction domain 5A)
- PRDM6 (PR/SET domain 6)
- GLYR1 (glyoxylate reductase 1 homolog)
- RUSC1 (RUN and SH3 domain containing 1)
- TRIM35 (tripartite motif containing 35)
- KRTAP13-3 (keratin associated protein 13-3)
- TCP10L (t-complex 10 like)
- MYOZ3 (myozenin 3)
- ATP23 (ATP23 metallopeptidase and ATP synthase assembly factor homolog)
- MBD3L1 (methyl-CpG binding domain protein 3 like 1)
- SLAIN1 (SLAIN family member 1)
- ECSIT (ECSIT signaling integrator)
- YJU2B (YJU2 splicing factor homolog B)
- INCA1 (inhibitor of CDK, cyclin A1 interacting protein 1)
- TRIM9 (tripartite motif containing 9)
